glycolytic process
Caenorhabditis elegans, Gene Ontology annotations

The chemical reactions and pathways resulting in the breakdown of a carbohydrate into pyruvate, with the concomitant production of a small amount of ATP and the reduction of NAD(P) to NAD(P)H. Glycolysis begins with the metabolism of a carbohydrate to generate products that can enter the pathway and ends with the production of pyruvate. Pyruvate may be converted to acetyl-coenzyme A, ethanol, lactate, or other small molecules.

Identifier: GO:0006096
Parent terms: is a pyruvate metabolic process; is a generation of precursor metabolites and energy; is a carbohydrate catabolic process; is a pyridine nucleotide catabolic process; is a ADP catabolic process; is a ATP metabolic process; is a nicotinamide nucleotide metabolic process; part of aerobic respiration
Child terms with annotated genes: glycolytic process through fructose-6-phosphate (2)
Aspect: biological process
Evidence codes: IBA biological aspect of ancestor; IEA electronic annotation; NAS non-traceable author statement

Genes annotated directly (1):
- aldo-1 (Fructose-bisphosphate aldolase 1): involved in, NAS PMID:9056253; IEA; IBA

Genes annotated directly: involved in, IBA; IEA (6):
gpd-4, hxk-3, gpd-2, hxk-2, gpd-3, gpd-1

Genes annotated directly: involved in, IEA; IBA (8):
aldo-2 enol-1 gpi-1 hxk-1 pgk-1 pyk-1 pyk-2 tpi-1

Genes annotated directly: involved in, IEA (4):
- ipgm-1 (2,3-bisphosphoglycerate-independent phosphoglycerate mutase)
- C50D2.7 (putative ADP-dependent glucokinase)
- pfk-1.1 (ATP-dependent 6-phosphofructokinase 1)
- pfk-1.2 (ATP-dependent 6-phosphofructokinase 2)
